Leber Optic Atrophy, Susceptibility To
Rattus norvegicus, Rat Genome Database disease ontology annotations

Identifier: DOID:9004196
Synonyms: LEBER HEREDITARY OPTIC NEUROPATHY, MODIFIER OF; LHON, modifier of; LOAS
Parent terms: is a Leber hereditary optic neuropathy
Evidence codes: ISO sequence orthology

Genes annotated directly (1):
- Prickle3 (prickle planar cell polarity protein 3): ISO from OMIM
